# regulation of double-strand break repair via nonhomologous end joining

Organism: Bos taurus
Source: Gene Ontology annotations
Aspect: biological process
Evidence codes: IEA electronic annotation; ISS sequence or structural similarity

Any process that modulates the frequency, rate or extent of double-strand break repair via nonhomologous end joining.

Genes annotated directly (3):
- POT1 (protection of telomeres 1): involved in, IEA
- SHLD1 (shieldin complex subunit 1): involved in, IEA
- MRNIP (MRN complex interacting protein): involved in, IEA; ISS

Shown not to apply (1):
- ACTR2 (actin related protein 2): involved in, ISS

Further genes annotated to more specific terms (12):
AUNIP, CYREN, ERCC6, HMGA2, HSF1, KMT5B, KMT5C, MAD2L2, NUDT16L1, PNKP, RIF1, WRAP53

Identifier: GO:2001032
Synonyms: regulation of NHEJ
Parent terms: is a regulation of double-strand break repair
Regulates: regulates double-strand break repair via nonhomologous end joining
Child terms with annotated genes: negative regulation of double-strand break repair via nonhomologous end joining (6); positive regulation of double-strand break repair via nonhomologous end joining (8)
